Organism: Aspergillus nidulans FGSC A4
Source: Gene Ontology annotations
Aspect: cellular component
Evidence codes: IBA biological aspect of ancestor; IEA electronic annotation

Genes annotated directly: part of, IBA; IEA (7):
- ANIA_04919 (actin-related protein 2/3 complex subunit 5 family protein)
- ANIA_05778 (WD40 repeat domain-containing protein)
- ANIA_00673 (actin-related protein 2)
- ANIA_00140 (actin-related protein 3)
- ANIA_08065 (actin-related protein 2/3 complex subunit 3)
- ANIA_00306 (actin-related protein 2/3 complex subunit 2)
- ANIA_08698 (actin-related protein 2/3 complex subunit 4 family protein)

GO term: Arp2/3 protein complex
A stable protein complex that contains two actin-related proteins, Arp2 and Arp3, and five novel proteins (ARPC1-5), and functions in the nucleation of branched actin filaments.
Identifier: GO:0005885
Parent terms: is a protein-containing complex; part of actin cytoskeleton
